# MOXISYLYTE

Organism: Homo sapiens
Source: Probes & Drugs

Targets (18):
- ADRA1A (adrenoceptor alpha 1A): antagonist; biochemical pActivity 7.5; drug target
- ADRA1B (adrenoceptor alpha 1B): antagonist; biochemical pActivity 7.5; drug target
- ADRA1D (adrenoceptor alpha 1D): antagonist; biochemical pActivity 7.5; drug target
- ADRA2A (adrenoceptor alpha 2A): antagonist; biochemical pActivity 7.5; drug target
- ADRA2B (adrenoceptor alpha 2B): antagonist; biochemical pActivity 7.5; drug target
- ADRA2C (adrenoceptor alpha 2C): antagonist; biochemical pActivity 7.5; drug target
- BLM (BLM RecQ like helicase): biochemical pActivity 7.9
- CHRM1 (cholinergic receptor muscarinic 1): biochemical pActivity 5.0
- CHRNA4 (cholinergic receptor nicotinic alpha 4 subunit): biochemical pActivity 4.54
- CYP1A2 (cytochrome P450 family 1 subfamily A member 2): biochemical pActivity 5.3
- CYP2D6 (cytochrome P450 family 2 subfamily D member 6 (gene/pseudogene)): biochemical pActivity 5.0
- DRD3 (dopamine receptor D3): biochemical pActivity 5.03
- GABRA1 (gamma-aminobutyric acid type A receptor subunit alpha1): biochemical pActivity 4.57
- HIF1A (hypoxia inducible factor 1 subunit alpha): biochemical pActivity 4.6
- HRH1 (histamine receptor H1): biochemical pActivity 5.96
- HTR2C (5-hydroxytryptamine receptor 2C): biochemical pActivity 5.0
- OPRK1 (opioid receptor kappa 1): biochemical pActivity 4.75
- PKM (pyruvate kinase M1/2): biochemical pActivity 7.9
